GO term: catalytic activity
Species: Candida dubliniensis CD36
Database: Gene Ontology annotations
Description: Catalysis of a biochemical reaction at physiological temperatures. In biologically catalyzed reactions, the reactants are known as substrates, and the catalysts are naturally occurring macromolecular substances known as enzymes. Enzymes possess specific binding sites for substrates, and are usually composed wholly or largely of protein, but RNA that has catalytic activity (ribozyme) is often also regarded as enzymatic.
Identifier: GO:0003824
Synonyms: enzyme activity
Parent terms: is a molecular_function
Child terms with annotated genes: oxidoreductase activity (278); transferase activity (430); hydrolase activity (407); lyase activity (32); isomerase activity (47); ligase activity (54); demethylase activity (1); catalytic activity, acting on a protein (266); catalytic activity, acting on a nucleic acid (167); deacylase activity (20)
Aspect: molecular function
Further genes annotated only to more specific terms: 1191
Evidence codes: IEA electronic annotation

Genes annotated directly: enables, IEA (129):
- AAT21 (aspartate transaminase)
- AAT22 (Aat22p)
- ADE13 (adenylosuccinase)
- ADE17 (bifunctional phosphoribosylaminoimidazolecarboxamide formyltransferase/IMP cyclohydrolase)
- AIP2 (D-lactate dehydrogenase)
- AMS1 (alpha-mannosidase)
- APN2 (DNA-(apurinic or apyrimidinic site) lyase)
- ARG4 (argininosuccinate lyase)
- ARO1 (Aro1p)
- ARO10 (phenylpyruvate decarboxylase)
- ATC1 (alpha,alpha-trehalase)
- BAT21 (branched-chain-amino-acid transaminase)
- BAT22 (Bat22p)
- BET2 (Rab geranylgeranyltransferase)
- BIO2 (biotin synthase)
- CCR4 (CCR4-NOT core exoribonuclease subunit)
- CD36_00440 (3-methyl-2-oxobutanoate hydroxymethyltransferase)
- CD36_00450 (phosphoglycerate mutase)
- CD36_00560 (uncharacterized protein)
- CD36_02170 (bifunctional fructose-2,6-bisphosphate 2-phosphatase/6-phosphofructo-2-kinase)
- CD36_05290 (glutamyl-tRNA(Gln) amidotransferase subunit)
- CD36_05850 (putative transposon polyprotein (fragment))
- CD36_07670 (uncharacterized protein)
- CD36_10390 (6-phosphofructo-2-kinase)
- CD36_12370 (spermine synthase)
- CD36_13280 (deoxycytidine monophosphate deaminase)
- CD36_13290 (uncharacterized protein)
- CD36_15630 (uncharacterized protein)
- CD36_16360 (tRNA(adenine34) deaminase)
- CD36_17430 (pyridoxal phosphate-dependent aminotransferase)
- CD36_17670 (aminodeoxychorismate lyase)
- CD36_17720 (pyridoxal phosphate-dependent aminotransferase)
- CD36_21520 (uncharacterized protein)
- CD36_22200 (uncharacterized protein)
- CD36_22560 (DNA-3-methyladenine glycosylase II)
- CD36_24110 (putative pantetheine-phosphate adenylyltransferase)
- CD36_25050 (putative polyprotein of L1-like non-LTR retrotransposon Zorro 1)
- CD36_25150 (uncharacterized protein)
- CD36_25480 (nicotinamide-nucleotide adenylyltransferase)
- CD36_25980 (phosphopantothenoylcysteine decarboxylase complex subunit)
- CD36_29120 (reverse transcriptase family protein)
- CD36_29920 (multifunctional nuclease)
- CD36_34140 (fructose-2,6-bisphosphatase)
- CD36_35075 (uncharacterized protein)
- CD36_42080 (uncharacterized protein)
- CD36_43730 (uncharacterized protein)
- CD36_46330 (cytidine deaminase)
- CD36_46480 (methylated-DNA--protein-cysteine methyltransferase)
- CD36_51100 (glucose-6-phosphate 1-epimerase)
- CD36_51790 (bifunctional DRAP deaminase/tRNA pseudouridine synthase)
- CD36_54330 (glutamyl-tRNA(Gln) amidotransferase subunit)
- CD36_62480 (putative tRNA 4-demethylwyosine synthase)
- CD36_62830 (RNA exonuclease)
- CD36_63680 (uncharacterized protein)
- CD36_71400 (uncharacterized protein)
- CD36_72500 (putative non-LTR, zorro-like retrotransposon family polyprotein fragment)
- CD36_73290 (histidinol-phosphatase)
- CD36_81160 (polyprotein of L1-like non-LTR retrotransposon zorro 3)
- CD36_86130 (HIT family protein)
- CD36_86320 (HIT family protein)
- CDC19 (pyruvate kinase)
- CDC43 (protein geranylgeranyltransferase type I subunit)
- DLD1 (Dld1p)
- DLD2 (D-lactate dehydrogenase)
- ECM17 (sulfite reductase (NADPH) subunit beta)
- EHD3 (mitochondrial 37S ribosomal protein mS47)
- ELP3 (Elongator subunit)
- EPH1 (uncharacterized protein)
- EXO1 (Rad2 family nuclease)
- FAD1 (FMN adenylyltransferase)
- FCA1 (cytosine deaminase)
- FUM11 (fumarase)
- FUM12 (Fum12p)
- GAL10 (bifunctional UDP-glucose 4-epimerase/aldose 1-epimerase)
- GCA1 (Gca1p)
- GCA2 (Gca2p)
- GCS1 (glutamate--cysteine ligase)
- GLC3 (1,4-alpha-glucan branching enzyme)
- GLN1 (glutamate--ammonia ligase)
- GPM1 (phosphoglycerate mutase)
- GPM2 (Gpm2p)
- HNT1 (adenosine 5'-monophosphoramidase)
- HQD2 (uncharacterized protein)
- HYU1 (5-oxoprolinase)
- ICL1 (isocitrate lyase 1)
- ILV2 (acetolactate synthase catalytic subunit)
- ILV3 (dihydroxy-acid dehydratase)
- IMH3 (IMP dehydrogenase)
- ISC1 (inositol phosphosphingolipid phospholipase)
- LAB5 (putative lipoate synthase)
- LEU4 (2-isopropylmalate synthase)
- LEU42 (Leu42p)
- LSC1 (succinate--CoA ligase (GDP-forming) subunit alpha)
- LSC2 (succinate--CoA ligase (GDP-forming) subunit beta)
- LYS21 (homocitrate synthase)
- LYS22 (Lys22p)
- MET10 (sulfite reductase subunit alpha)
- MET16 (phosphoadenylyl-sulfate reductase (thioredoxin))
- MEU1 (S-methyl-5-thioadenosine phosphorylase)
- MIS11 (trifunctional formate-tetrahydrofolate ligase/methenyltetrahydrofolate cyclohydrolase/methylenetetrahydrofolate dehydrogenase)
- MIS12 (Mis12p)
- MLS1 (malate synthase)
- MUQ1 (ethanolamine-phosphate cytidylyltransferase)
- NTG1 (bifunctional N-glycosylase/AP lyase)
- NUP (Nupp)
- OGG1 (8-oxoguanine glycosylase)
- PAD1 (phenylacrylic acid decarboxylase)
- PAN6 (pantoate--beta-alanine ligase)
- PCT1 (choline-phosphate cytidylyltransferase)
- PDB1 (pyruvate dehydrogenase (acetyl-transferring) subunit E1 beta)
- PDC11 (indolepyruvate decarboxylase 1)
- PDC12 (Pdc12p)
- PEL1 (CDP-diacylglycerol--glycerol-3-phosphate 3-phosphatidyltransferase)
- PFK26 (Pfk26p)
- PLD1 (phospholipase D)
- PNP1 (purine-nucleoside phosphorylase)
- PYC2 (pyruvate carboxylase 2)
- RAD2 (ssDNA endodeoxyribonuclease)
- RAM1 (protein farnesyltransferase)
- RCL1 (rRNA-processing endoribonuclease)
- ROT2 (glucan 1,3-alpha-glucosidase ROT2)
- SIS2 (phosphopantothenoylcysteine decarboxylase complex subunit)
- SPE1 (ornithine decarboxylase)
- SPE3 (spermidine synthase)
- SPO11 (Spo11p)
- TKL1 (transketolase)
- TPS1 (alpha,alpha-trehalose-phosphate synthase (UDP-forming) TPS1)
- TPS2 (trehalose-phosphatase)
- TPS3 (trehalose 6-phosphate synthase/phosphatase complex subunit)
